Organism: Arabidopsis thaliana
Source: Gene Ontology annotations
Aspect: cellular component
Evidence codes: IBA biological aspect of ancestor; IEA electronic annotation

Genes annotated directly: part of, IEA; IBA (10):
AT2G21390, AT5G05010, AT1G62020, AT4G31490, AT3G09800, AT1G15370, AT4G31480, AT4G34450, AT1G60970, AT4G08520

Genes annotated directly: part of, IBA (5):
- AT2G34840 (Coatomer epsilon subunit)
- AT3G15980 (Coatomer, beta' subunit)
- AT1G79990 (coatomer subunit beta-2)
- AT1G52360 (Coatomer, beta' subunit)
- AT1G30630 (Coatomer epsilon subunit)

GO term: COPI vesicle coat
One of two multimeric complexes that forms a membrane vesicle coat. The mammalian COPI subunits are called alpha-, beta-, beta'-, gamma-, delta-, epsilon- and zeta-COP. Vesicles with COPI coats are found associated with Golgi membranes at steady state.
Identifier: GO:0030126
Synonyms: coatomer
Parent terms: is a vesicle coat; part of Golgi apparatus; part of COPI-coated vesicle membrane
